SAT1 (Homo sapiens): relations recorded in MSigDB transcription factor motif sets

SAT1 has its expression controlled by AR; BPTF; CDC5L; CEBPA; ELF1; EN1; ESRRA; FOXO4; GATA3; HNF1A; IRF1; IRF7; JUN; MAF; NFE2L1; NFIL3; NR1H4; PAX4; POU2F1; POU3F2; VDR.